Gene list: Invasive Ductal Breast Carcinoma
Species: Homo sapiens
Database: Enrichr library DisGeNET
Set type: genes associated with a disease
Resource: https://www.disgenet.org

Genes (217):
ABO, ACKR3, ACTN4, ADAM12, APC, APOC1, AR, ARHGDIA, ATF4, ATM, ATP6AP2, AURKA, BAG1, BCL2, BECN1, BMI1, BRCA1, CARD16, CAV1, CBX7, CCL2, CCN1, CCND1, CCND2, CD14,
CD1A, CD34, CD44, CD82, CDH1, CDKN1A, CDKN2A, CDX2, CHD1L, CHI3L1, CLDN4, CLDN7, CMD1B, COP1, CST6, CSTA, CTBP1, CTCF, CTSD, CXCL12, CXCL14, CXCR4, DERL1, DNMT1, DUSP6,
EGFL7, EGFR, EGLN2, ELP3, ENO1, ERBB2, ESR1, ESR2, F11R, FBL, FGFR4, FHIT, FMO2, FN1, FOXF1, FOXM1, FOXO3, FST, FUT3, GABRP, GDF10, GLI1, GLI2, GPX3, GPX4,
GRN, GSTP1, HGF, HIC1, HIF1A, HOXD10, HPGDS, HPSE, HSD17B12, HSD17B13, HSD17B7, HSPA5, IL17A, INSIG2, IRF1, IRF5, ITGA4, ITIH5, KATNB1, KCNH1, KDM2A, KIT, KL, KLK10, KRAS,
LAG3, LMNA, LMO2, LMO4, LOX, LPAR2, MAP2K4, MAP4K1, MAPK8, MAS1, MCPH1, MDM2, MGMT, MIR126, MIR140, MIR17, MIR197, MIR21, MIR301A, MIR671, MKI67, MLH1, MLXIPL, MMP11, MMP9,
MRC2, MRE11, MT-CO2, MT1E, MT1F, MTA1, MUC1, MUC2, MUC5AC, MUC6, MYC, NCOA4, NEK2, NEU1, NEURL1, NHERF1, NME1, NOTCH1, NR1D1, NR1H4, NR5A2, NSD3, NUDT2, NUS1, OSM,
P2RX5, PAK2, PDPN, PECAM1, PGR, PKD2, PLAU, PRLR, PRRT2, PSMD10, PTGER1, PTGER2, PTGS2, PTHLH, PTK6, PTPN11, PTTG1, RAB25, RAC1, RAD51, RASA1, RASGRP3, RB1, RBM39, REG4,
RGN, RHBDF1, RHOBTB2, RUNX3, S100A1, S100B, SERPINB5, SERPINF1, SIRT1, SKP2, SLC12A9, SLC39A6, SLIT2, SMAD4, SNCG, SOD2, SOX18, SPAG11A, SPAG11B, SPP1, ST8SIA1, STAT5A, SULF2, SYK, TACSTD2,
TET1, TET2, TGFB1, THBS1, THRA, TNFAIP8, TNFSF12, TNFSF12-TNFSF13, TP53, TPM4, TSTD1, VASH1, VASP, VDR, VEGFA, WNT1, XIAP
